Organism: Candidozyma auris
Source: Gene Ontology annotations
Aspect: biological process
Evidence codes: IEA electronic annotation

Genes annotated directly (1):
- B9J08_004916: acts upstream of or within, IEA

Further genes annotated to more specific terms (3):
B9J08_004949 CJI97_000433 CJI97_005033

GO term: polyamine metabolic process
The chemical reactions and pathways involving polyamines, any organic compound containing two or more amino groups.
Identifier: GO:0006595
Synonyms: polyamine metabolism
Parent terms: is a biogenic amine metabolic process
Child terms with annotated genes: polyamine biosynthetic process (3); spermine metabolic process (1); spermidine metabolic process (1)
